Organism: Mus musculus
Source: miEAA, miRWalk GO mature

microRNAs (11):
mmu-miR-17-5p, mmu-miR-106b-5p, mmu-miR-10a-5p, mmu-miR-125b-5p, mmu-miR-146a-5p, mmu-miR-221-3p, mmu-miR-21a-5p, mmu-miR-29b-3p, mmu-miR-24-3p, mmu-miR-340-5p, mmu-miR-541-5p

microRNA set: GO0032464 positive regulation of protein homooligomerization
